Organism: Homo sapiens
Source: Enrichr library Virus-Host PPI P-HIPSTer 2020
Set type: human proteins that interact, or are predicted to interact, with a virus or viral protein
Resource: http://phipster.org/

Genes (14):
BRCA1 CBX5 ELAVL1 ITGA4 PFAS SFN TERF1 TERF2 YWHAB YWHAE YWHAG YWHAH YWHAQ YWHAZ

Gene set: Mayaro virus nonstructural protein nsP2
